Organism: Homo sapiens
Source: Probes & Drugs

Targets (7):
- ALDH1A1 (aldehyde dehydrogenase 1 family member A1): biochemical pActivity 4.4
- GAA (alpha glucosidase): biochemical pActivity 5.28
- HPGD (15-hydroxyprostaglandin dehydrogenase): biochemical pActivity 4.65
- HTT (huntingtin): biochemical pActivity 4.6
- KDM4E (lysine demethylase 4E): biochemical pActivity 4.55
- LMNA (lamin A/C): biochemical pActivity 5.6
- MAPT (microtubule associated protein tau): biochemical pActivity 4.78

Compound: PD231661
